# SFRS7

Organism: Homo sapiens
Source: miEAA, NPInter mature

microRNAs (2):
hsa-miR-374a-3p, hsa-miR-181a-2-3p
